Afibrinogenemia
Homo sapiens, Harmonizome dataset DisGeNET Gene-Disease Associations

Link: https://www.disgenet.org/browser/0/1/0/C0001733
Set type: disease
Association: gene-disease associations curated from genetic association studies
Measurement: genetic association by data aggregation from genome-wide association and other genetic association studies

Genes (9):
- ABCB11 (ATP binding cassette subfamily B member 11)
- CFH (complement factor H)
- CFI (complement factor I)
- F9 (coagulation factor IX)
- FCGRT (Fc gamma receptor and transporter)
- FGA (fibrinogen alpha chain)
- FGB (fibrinogen beta chain)
- FGG (fibrinogen gamma chain)
- PC (pyruvate carboxylase)
